Organism: Homo sapiens
Source: ChEA3 tissue library, liver
Content: genes co-expressed with the factor in samples of this tissue

Co-expressed genes (300):
SALL3 CRB2 HOXB1 TMEM88 SLC39A2 ACTC1 PCDH8 MSGN1 HAPLN1 PMEL IGLON5 PLPPR3 PODXL ZSCAN10 RPL7P1 ZFP42 VRTN CD24P4 EFNB3 PTCH1 PSKH2 FZD8 L1TD1 VANGL2 NID2
LIN28A ITM2C WWC3 CPZ COL5A1 PTPN5 ANXA8 KCNK12 DNM1P50 SLC27A6 ALOX15 NOG GABRP NTF4 EFS RP11-438L7.3 EMILIN2 MFAP2 CFC1 ZIC3 KRT17P1 SPTBN2 TMEFF1 MSX2 ERVV-1
GPR78 FAM181B SLC2A1 TBXT MYH10 CACNG4 DSC3 TNNT1 SLC1A6 NSG1 NLRP2 IRX1 DNAH2 MFAP5 IRX2 STXBP6 RPL29P19 PORCN SLC7A3 CERCAM SSTR4 PTK7 TENT5B COL3A1 TEAD3
ANXA8L1 KRT223P KANK4 TH GDF3 PLEKHG4B BNIPL OR2T10 PRR15 WNT5A A2ML1 RP5-1155K23.4 CDKN1C CTD-2545G14.7 KRT17P2 TNNT3 NYNRIN JPH2 CDSN SLITRK6 SNAI2 ST6GALNAC3 IRX2-DT CTB-60B18.23 KRT5
SRC POU3F1 CIB2 RP5-944M2.4 C8orf58 IL38 SELENOV OR7C1 CPXM2 GPR20 DNMT3B CDON ASAP3 DOK4 MEIS3 TNS4 TRIM6 PKP1 MDFI TGM4 CYP26B1 CASQ1 IGDCC3 TYRP1 LLGL1
KRT6A SCEL CITED2 TNXB PTGES KRT14 AHDC1 THBS3 MYL7 CGB7 GAL3ST3 SMCO3 OVCH2 CCKBR BEAN1 UBL3 ADAMTS7P3 SLC7A8 OR2T5 KCNMB4 PRDM6 SLC4A8 NAALAD2 LRRN2 ADAMTS6
GRHL2 TMTC2 WNT2 CD248 BMP1 C5orf46 GALNT13 PLAGL1 FBLN1 TIMP3 VTCN1 IVL ROR2 CACNG7 KIF26B C17orf107 CRISPLD2 XAGE2 RSPO2 CCDC80 KCTD1 DSG3 NME2P1 DACT1 JDP2
RGCC CPAMD8 CCN1 DSC2 ARID3A RP11-807H22.6 LRATD2 AC004870.5 IGFBP3 TMEM235 ATP2B4 SEMA4C NAP1L3 ANKFN1 AC087650.1 SPEG SEMA5A RP11-810H18.1 MARVELD1 PSG5 CLEC1A TUB AHNAK2 PLD3 ADGRF4
TCEAL4 LRRTM3 TBX18 COL26A1 RP11-339B21.8 PAGE3 COL17A1 KRT16P5 CTD-2224J9.8 UCN2 TRBV6-9 FBN3 CDH10 FUT8 CACNA2D3 NLGN2 APLNR APOOP4 CAPS FBLN2 PKP3 HIC2 ZNF423 EPGN CHST2
BOLA3P2 FIGNL2 AP000647.3 DRD2 RP11-887P2.3 ANXA1 RECK FBN1 GCNT1 THBD GJB3 GOLGA6L2 OR5H3P APELA ITGB6 COLEC12 MXRA5 OSR1 GJA5 OR7E91P XG PROM2 MMP23B TGM1 KCNQ2
RERE ZNF395 ANKRD63 GREB1L LAMA3 NNAT NXPH2 ADAMTSL5 DSP PLSCR5 SRGAP2 PRAG1 LYPD3 LAMB1 DSG2 CHIAP2 SACK1B GRAMD2A NT5DC2 RP11-552J9.1 TYRO3 CMKLR2 NECTIN4 HNRNPA0 CTB-167G5.7
ELOBP3 CADPS2 KCTD4 SPARC MAGED2 CAPG DPY19L2P3 CYB5D1 TBX20 TMEM43 KRT24 COL7A1 HCN4 KRT17 AHNAK TES MACROH2A2 VGLL3 BRSK1 PITX2 KDM5B B3GNT9 CRABP2 MSLNL WFIKKN1

Transcription factor: HAND1 (heart and neural crest derivatives expressed 1)
